ZNF530 (zinc finger protein 530)
Homo sapiens, DoRothEA, low-confidence levels D and E

Confidence scale: A (highest, curated) to E (lowest, predicted from motifs or co-expression)

Confidence E, positive mode of regulation (183):
ACTR5 ACTR8 AKR7A3 ALKBH3 ALKBH4 ANGEL2 ANKMY1 APOM ASB16 ASTE1 ATAD5 C17orf75 C1orf174 CASP2 CCDC150 CCDC77 CDC23 CDK5RAP1 CENPH CHAF1B CIAO1 CIRBP COG1 COG2 COMMD9
COQ6 COX11 COX18 CUL4A CYP2R1 DCAF15 DCUN1D2 DGCR8 DHX16 DHX35 DSN1 EDRF1 EEF2K ELAC2 ENDOV EPRS1 ERAL1 ERMAP ERMARD EXO5 EXOC3 EXOSC9 FAM76A FANCD2 FANCM
FBXO22 FBXO4 FRG1 FUS GEN1 GIGYF1 GINS3 GLE1 GOLGA1 GPATCH1 GPATCH3 GTF3C2 GTPBP3 HDAC3 HEATR5B HECTD3 HNRNPA1L2 HPS4 INTS14 IRAK4 KAT14 KIF20B KIF22 LTO1 LY6G5B
MAN1B1 MCM2 MCM5 MCM9 MCRS1 METTL17 MIS18A MMS19 MPPE1 MRE11 MRS2 MSH5 MTBP NFS1 NME6 NOL9 NRDE2 NSMCE4A NUP107 NUP43 OGFOD2 OSGEP OXA1L PARP2 PEX11B
PHAF1 PIGB PMS2 POLR2G POLR3F PPIH PPIL2 PTCD1 QRICH1 RAD1 RAD51D RFC3 RFC5 RMDN1 RTTN SAAL1 SAPCD1 SCYL3 SEPSECS SETDB1 SLC35E3 SLC9A8 SNRNP200 SNX15 SPDL1
SUV39H1 TAF6L TARBP1 TBP TIMCC TMEM62 TRAIP TRMO TUBGCP3 TUBGCP5 UPF3A USP19 USP48 VMA22 VPS11 VPS33B VPS39 VPS52 WDR88 WDR91 ZBTB49 ZDHHC6 ZIK1 ZKSCAN2 ZKSCAN4
ZNF142 ZNF212 ZNF256 ZNF26 ZNF287 ZNF3 ZNF33A ZNF362 ZNF383 ZNF418 ZNF419 ZNF43 ZNF45 ZNF461 ZNF491 ZNF549 ZNF554 ZNF596 ZNF599 ZNF606 ZNF658 ZNF662 ZNF684 ZNF7 ZNF701
ZNF707 ZNF75A ZNF75D ZNF773 ZNF839 ZSCAN16 ZSCAN25 ZXDC
